microRNA set: IDH3B
Species: Homo sapiens
Database: miEAA, NPInter mature

microRNAs (3):
- hsa-miR-103b
- hsa-miR-342-3p
- hsa-miR-615-3p
